Relations of Homo sapiens COX5A in curated interaction databases, through Pathway Commons

COX5A interacts with ACACA (BioGRID) [PMID 24981860]; ACAD9 (BioGRID) [PMID 32877691]; ACTB (BioGRID) [PMID 31536960]; AIFM1 (IntAct/BioGRID) [PMID 29568061]; APOO (BioGRID) [PMID 32877691]; APP (IntAct) [PMID 32814053]; ASS1 (BioGRID) [PMID 35271311]; ATP1B3 (BioGRID) [PMID 24981860]; ATP5F1A (BioGRID) [PMID 31536960]; ATP5F1B (BioGRID) [PMID 31536960]; ATP5F1C (BioGRID) [PMID 31536960]; ATP5F1D (BioGRID) [PMID 26344197]; ATP5PB (BioGRID) [PMID 31536960]; ATP5PD (BioGRID) [PMID 31536960]; ATP5PF (BioGRID) [PMID 24981860]; ATP5PO (BioGRID) [PMID 31536960]; AUH (BioGRID) [PMID 32877691]; AURKA (BioGRID) [PMID 32989298]; AURKB (BioGRID) [PMID 31586073]; BCAP31 (BioGRID) [PMID 31536960]; BCKDHA (BioGRID) [PMID 31536960]; BLVRB (BioGRID) [PMID 35271311]; BRD2 (IntAct/BioGRID) [PMID 26496610]; C15orf48 (BioGRID) [PMID 27499296]; C1QBP (BioGRID) [PMID 32877691].
COX5A interacts with CCDC90B (BioGRID) [PMID 32877691]; CHCHD10 (BioGRID) [PMID 27499296]; CHCHD2 (BioGRID) [PMID 27499296]; CISD3 (BioGRID) [PMID 27499296]; CLIC4 (BioGRID) [PMID 31536960]; CLIP1 (BioGRID) [PMID 35271311]; CLPP (IntAct/BioGRID) [PMID 26058080, 31056398, 32628020]; COA3 (IntAct/BioGRID) [PMID 23260140, 23362268, 31536960]; COPS6 (IntAct/BioGRID/HPRD) [PMID 16169070]; COQ9 (BioGRID) [PMID 27499296]; COX14 (IntAct/BioGRID) [PMID 29568061]; COX15 (BioGRID) [PMID 32877691]; COX4I1 (IntAct/BioGRID/HPRD) [PMID 14607829, 19688755, 23260140, 26344197, 28514442, 29568061 and 3 more]; COX4I2 (BioGRID) [PMID 33961781]; COX5B (IntAct/BioGRID) [PMID 19688755, 22939629]; COX6A2 (IntAct) [PMID 23260140]; COX6B1 (IntAct/BioGRID) [PMID 19688755, 23260140, 26344197]; COX6C (IntAct/BioGRID) [PMID 19688755, 23260140, 31536960]; COX7A2 (IntAct) [PMID 19688755, 23260140]; COX7A2L (IntAct/BioGRID) [PMID 28514442, 33961781]; COX7B (IntAct) [PMID 23260140]; COX7C (IntAct/BioGRID) [PMID 19688755, 31536960]; COX8A (BioGRID) [PMID 31536960]; CS (BioGRID) [PMID 32877691, 34079125]; CUL3 (BioGRID) [PMID 35563538].
COX5A interacts with CUL7 (BioGRID) [PMID 24711643]; CXCR6 (BioGRID) [PMID 26344197]; CYB5A (BioGRID) [PMID 31536960]; CYC1 (BioGRID) [PMID 26344197, 31536960]; DAP3 (BioGRID) [PMID 22939629]; DIABLO (BioGRID) [PMID 32877691]; DNAJA3 (BioGRID) [PMID 33957083]; DNAJC30 (BioGRID) [PMID 33957083]; DNAJC4 (BioGRID) [PMID 33957083]; DOCK8 (IntAct/BioGRID) [PMID 32203420]; DUSP19 (BioGRID) [PMID 27432908]; EPM2A (BioGRID) [PMID 26493215]; ESR1 (IntAct/BioGRID) [PMID 31527615]; ESR2 (BioGRID) [PMID 29509190]; EXD2 (BioGRID) [PMID 32877691]; EXOSC8 (IntAct/BioGRID) [PMID 25416956]; FERMT3 (IntAct/BioGRID) [PMID 26496610]; FKBP5 (BioGRID) [PMID 35271311]; FKBP9 (BioGRID) [PMID 31536960]; FXN (BioGRID) [PMID 31536960]; FZR1 (BioGRID) [PMID 33306668]; G3BP1 (IntAct/BioGRID) [PMID 26496610, 34901782]; GATD3 (BioGRID) [PMID 31536960, 32877691]; GOLT1B (IntAct/BioGRID) [PMID 26496610]; GSTK1 (BioGRID) [PMID 31536960].
COX5A interacts with GSTP1 (BioGRID) [PMID 31536960]; GUK1 (BioGRID) [PMID 31536960]; H4C1 (BioGRID) [PMID 30804502]; H4C11 (BioGRID) [PMID 30804502]; H4C12 (BioGRID) [PMID 30804502]; H4C13 (BioGRID) [PMID 30804502]; H4C14 (BioGRID) [PMID 30804502]; H4C15 (BioGRID) [PMID 30804502]; H4C16 (BioGRID) [PMID 30804502]; H4C2 (BioGRID) [PMID 30804502]; H4C3 (BioGRID) [PMID 30804502]; H4C4 (BioGRID) [PMID 30804502]; H4C5 (BioGRID) [PMID 30804502]; H4C6 (BioGRID) [PMID 30804502]; H4C8 (BioGRID) [PMID 30804502]; H4C9 (BioGRID) [PMID 30804502]; HADHA (BioGRID) [PMID 31536960]; HADHB (BioGRID) [PMID 31536960]; HEATR3 (BioGRID) [PMID 35271311]; HINT2 (BioGRID) [PMID 32877691]; HNRNPA0 (BioGRID) [PMID 22939629]; HSCB (BioGRID) [PMID 33957083]; HSP90B1 (BioGRID) [PMID 31536960]; HSPA5 (BioGRID) [PMID 31536960]; HSPA9 (BioGRID) [PMID 31536960].
COX5A interacts with HTRA1 (HPRD) [PMID 15101818]; HTRA2 (IntAct/BioGRID) [PMID 31617661]; HTT (IntAct) [PMID 17500595]; IMMP1L (IntAct/BioGRID) [PMID 31617661]; IMMP2L (IntAct/BioGRID) [PMID 31617661]; ITFG1 (BioGRID) [PMID 25437307]; KDM1B (IntAct/BioGRID) [PMID 26496610]; KIF14 (BioGRID) [PMID 31586073]; KIF22 (IntAct/BioGRID) [PMID 26496610]; KLF16 (IntAct/BioGRID) [PMID 35140242]; KRT31 (IntAct/BioGRID) [PMID 25416956]; KRT40 (IntAct/BioGRID) [PMID 25416956]; LACTB (IntAct/BioGRID) [PMID 31617661]; LAP3 (BioGRID) [PMID 31536960]; LMNB1 (BioGRID) [PMID 35271311]; LONP1 (BioGRID) [PMID 32877691]; LRPPRC (BioGRID) [PMID 32877691]; MAPT (IntAct) [PMID 35063084]; MCU (BioGRID) [PMID 32877691]; MCUB (BioGRID) [PMID 32877691]; MCUR1 (BioGRID) [PMID 32877691]; MDH2 (BioGRID) [PMID 32877691]; MECOM (BioGRID) [PMID 30462309]; MESD (IntAct/BioGRID) [PMID 32296183]; METTL14 (IntAct/BioGRID) [PMID 29507755].
COX5A interacts with METTL17 (BioGRID) [PMID 32877691]; MGST3 (BioGRID) [PMID 31536960]; MRPL11 (BioGRID) [PMID 32877691]; MRPS26 (BioGRID) [PMID 32877691]; MRRF (BioGRID) [PMID 32877691]; MT-CO1 (IntAct/BioGRID/HPRD) [PMID 14607829, 28514442]; MT-CO2 (IntAct/BioGRID/HPRD) [PMID 14607829, 19688755, 23260140, 31536960]; MT-CO3 (IntAct/HPRD) [PMID 14607829, 23260140]; MTCH2 (BioGRID) [PMID 31536960]; MTERF3 (BioGRID) [PMID 32877691]; MTG2 (BioGRID) [PMID 32877691]; MTIF2 (BioGRID) [PMID 32877691]; MTNAP1 (BioGRID) [PMID 32877691]; MTRF1 (BioGRID) [PMID 32877691]; MTRF1L (BioGRID) [PMID 32877691]; MTRFR (BioGRID) [PMID 32877691]; MYC (BioGRID) [PMID 35013218]; MYCN (BioGRID) [PMID 35013218]; NCAPD3 (IntAct) [PMID 29028794]; NDUFA4 (IntAct/BioGRID) [PMID 23260140, 27499296]; NDUFB10 (BioGRID) [PMID 31536960]; NDUFB9 (BioGRID) [PMID 31536960]; NDUFS3 (BioGRID) [PMID 31536960]; NDUFV1 (BioGRID) [PMID 26344197, 31536960]; NELFCD (BioGRID) [PMID 17353931].
COX5A interacts with NEMF (BioGRID) [PMID 26344197]; NIPSNAP1 (BioGRID) [PMID 31536960]; NIPSNAP2 (BioGRID) [PMID 31536960]; NONO (BioGRID) [PMID 26344197]; NR3C1 (BioGRID) [PMID 31182584]; NUP35 (BioGRID) [PMID 32344865]; NUP43 (BioGRID) [PMID 32344865]; OCIAD1 (BioGRID) [PMID 32877691]; OGDH (BioGRID) [PMID 26344197]; OMA1 (IntAct/BioGRID) [PMID 31617661]; OPA1 (BioGRID) [PMID 32877691]; OPA3 (BioGRID) [PMID 27499296]; OTUB1 (IntAct) [PMID 26752685]; PAF1 (IntAct/BioGRID) [PMID 24981860]; PARL (IntAct/BioGRID) [PMID 31617661]; PDE4DIP (IntAct) [PMID 21569246]; PDHA1 (BioGRID) [PMID 31536960]; PDHB (BioGRID) [PMID 26344197, 31536960]; PHB1 (BioGRID) [PMID 31536960]; PHB2 (BioGRID) [PMID 31536960]; PHGDH (BioGRID) [PMID 35271311]; PIK3R1 (IntAct) [PMID 32814053]; PINX1 (IntAct) [PMID 17353931]; PLGRKT (IntAct/BioGRID) [PMID 29568061]; PMAIP1 (BioGRID) [PMID 32913203].
COX5A interacts with PMPCA (BioGRID) [PMID 31536960, 32877691]; PMPCB (BioGRID) [PMID 32877691]; PNKD (IntAct) [PMID 23260140]; PPP3CB (IntAct/BioGRID) [PMID 26496610]; PRC1 (BioGRID) [PMID 31586073]; PRDM16 (BioGRID) [PMID 30462309]; PRKN (BioGRID) [PMID 35256949]; PRNP (IntAct/BioGRID) [PMID 29791485]; PSMD11 (BioGRID) [PMID 26344197]; PTPMT1 (BioGRID) [PMID 27499296]; RAB5IF (BioGRID) [PMID 31536960]; RAB8A (BioGRID) [PMID 22939629]; RAC1 (BioGRID) [PMID 35271311]; RAPGEF2 (IntAct/BioGRID) [PMID 26496610]; RER1 (BioGRID) [PMID 35271311]; RHOA (IntAct/BioGRID) [PMID 31980649]; RHOG (BioGRID) [PMID 31871319]; RIPK1 (BioGRID) [PMID 29955050]; RMND1 (BioGRID) [PMID 32877691]; SCCPDH (BioGRID) [PMID 31536960]; SCO1 (IntAct/BioGRID) [PMID 23260140, 29568061]; SFPQ (BioGRID) [PMID 26344197]; SFXN1 (IntAct/BioGRID) [PMID 29568061]; SLC15A3 (IntAct/BioGRID) [PMID 30833792]; SLC25A12 (BioGRID) [PMID 32877691].
COX5A interacts with SLC25A13 (IntAct) [PMID 23260140]; SLC25A51 (BioGRID) [PMID 32877691]; SLC30A9 (IntAct/BioGRID) [PMID 28514442, 33961781]; SLC38A2 (BioGRID) [PMID 22939629]; SPDEF (IntAct/BioGRID) [PMID 32296183]; SSBP1 (BioGRID) [PMID 32877691]; SURF1 (BioGRID) [PMID 32877691]; SYNCRIP (IntAct/BioGRID) [PMID 26496610]; TACO1 (BioGRID) [PMID 32877691]; TBCA (BioGRID) [PMID 31536960]; TBRG4 (BioGRID) [PMID 32877691]; TEFM (BioGRID) [PMID 32877691]; TEX101 (IntAct/BioGRID) [PMID 30097533]; TFAM (BioGRID) [PMID 31536960]; TIMM29 (BioGRID) [PMID 32877691]; TIMM9 (BioGRID) [PMID 26344197]; TMBIM4 (IntAct) [PMID 17353931]; TMEM70 (BioGRID) [PMID 32877691]; TPM1 (BioGRID) [PMID 26344197]; TPM3 (BioGRID) [PMID 26344197]; TPM4 (BioGRID) [PMID 26344197]; TRIM67 (BioGRID) [PMID 36215168]; TRUB2 (BioGRID) [PMID 32877691]; TSFM (BioGRID) [PMID 32877691]; TUFM (BioGRID) [PMID 32877691].
COX5A interacts with TXN2 (BioGRID) [PMID 31536960]; UNC93B1 (IntAct/BioGRID) [PMID 30833792]; UNK (BioGRID) [PMID 25737280]; UQCRB (BioGRID) [PMID 22939629, 26344197]; UQCRC2 (BioGRID) [PMID 31536960]; VDAC1 (IntAct/BioGRID) [PMID 24981860, 29128334]; VDAC3 (BioGRID) [PMID 26344197]; VHL (IntAct) [PMID 17353931]; VIRMA (BioGRID) [PMID 29507755]; YBX1 (BioGRID) [PMID 26344197]; YBX3 (BioGRID) [PMID 26344197]; ZBTB2 (BioGRID) [PMID 33301849]; ZRANB1 (BioGRID) [PMID 35944360].
COX5A is affected by copper cation (IntAct) [PMID 14681455, 30030361, 30030519]; heme (IntAct) [PMID 14681455, 30030361, 30030519].
COX5A is in a complex with CMC1 (CORUM) [PMID 23260140]; COA1 (CORUM) [PMID 23260140]; COA3 (CORUM) [PMID 23260140]; COX14 (CORUM) [PMID 23260140]; COX15 (CORUM) [PMID 23260140]; COX16 (CORUM) [PMID 23260140]; COX4I1 (IntAct/CORUM) [PMID 14681455, 23260140, 30030361, 30030519]; COX5B (IntAct) [PMID 14681455, 30030361, 30030519]; COX6A1 (IntAct) [PMID 14681455, 30030361, 30030519]; COX6B1 (IntAct) [PMID 14681455, 30030361, 30030519]; COX6C (IntAct/CORUM) [PMID 14681455, 23260140, 30030361, 30030519]; COX7A2 (IntAct) [PMID 14681455, 30030361, 30030519]; COX7B (IntAct) [PMID 14681455, 30030361, 30030519]; COX7C (IntAct) [PMID 14681455, 30030361, 30030519]; COX8A (IntAct) [PMID 14681455, 30030361, 30030519]; MT-CO1 (IntAct/CORUM) [PMID 14681455, 23260140, 30030361, 30030519]; MT-CO2 (IntAct/CORUM) [PMID 14681455, 23260140, 30030361, 30030519]; MT-CO3 (IntAct/CORUM) [PMID 14681455, 23260140, 30030361, 30030519]; NDUFA4 (IntAct) [PMID 14681455, 30030361, 30030519]; SURF1 (CORUM) [PMID 23260140]; TIMM21 (CORUM) [PMID 23260140].